# MP:0010740 abnormal dendritic cell chemotaxis

Organism: Mus musculus
Source: Enrichr library MGI Mammalian Phenotype 2017
Set type: genes associated with a phenotype

Genes (9):
CCL13, Ccr2, Ccr7, Ccrl2, Flt3l, Fscn1, Hpse, Marco, Plcg2
